GO term: megakaryocyte differentiation
Species: Gallus gallus
Database: Gene Ontology annotations
Description: The process in which a myeloid precursor cell acquires specializes features of a megakaryocyte.
Identifier: GO:0030219
Synonyms: megakaryocyte cell differentiation
Parent terms: is a myeloid cell differentiation
Child terms with annotated genes: megakaryocyte development (6)
Aspect: biological process
Evidence codes: IBA biological aspect of ancestor; IEA electronic annotation; ISS sequence or structural similarity

Genes annotated directly (4):
- MAF (MAF bZIP transcription factor): involved in, IEA
- MXRA7 (matrix remodeling associated 7): involved in, IEA
- UBA5 (ubiquitin like modifier activating enzyme 5): involved in, IEA; ISS
- ZFPM1 (zinc finger protein, FOG family member 1): involved in, IBA

Further genes annotated to more specific terms (6):
GP9, KIT, MED1, PIP4K2A, SH2B3, VPS33B
